microRNA set: hsa circRNA 0002316
Species: Homo sapiens
Database: miEAA, NPInter mature

microRNAs (1):
hsa-miR-145-5p
